Phenotype: resistance to chemicals: decreased (gemfibrozil)
Species: Saccharomyces cerevisiae S288C
Database: Saccharomyces Genome Database phenotype annotations
Parent terms: is a resistance to chemicals: decreased

Genes whose perturbation gives this phenotype (96):
- ALG7 (UDP-N-acetylglucosamine--dolichyl-phosphate N-acetylglucosaminephosphotransferase): null, heterozygous diploid, systematic mutation set PMID:14718172
- APC4 (anaphase promoting complex subunit 4): null, heterozygous diploid, systematic mutation set PMID:14718172
- APE4 (aspartyl aminopeptidase): null, heterozygous diploid, systematic mutation set PMID:14718172
- ATG29 (Atg29p): null, heterozygous diploid, systematic mutation set PMID:14718172
- ATO3 (putative ammonium permease ATO3): null, heterozygous diploid, systematic mutation set PMID:14718172
- ATX2 (Mn(2+) transporter ATX2): null, heterozygous diploid, systematic mutation set PMID:14718172
- AZF1 (Azf1p): null, heterozygous diploid, systematic mutation set PMID:14718172
- BUD8 (Bud8p): null, heterozygous diploid, systematic mutation set PMID:14718172
- CBF2 (Cbf2p): null, heterozygous diploid, systematic mutation set PMID:14718172
- CBK1 (serine/threonine protein kinase CBK1): null, heterozygous diploid, systematic mutation set PMID:14718172
- CDC25 (Ras family guanine nucleotide exchange factor CDC25): null, heterozygous diploid, systematic mutation set PMID:14718172
- CIT2 (citrate (Si)-synthase CIT2): null, heterozygous diploid, systematic mutation set PMID:14718172
- CKB2 (casein kinase 2 regulatory subunit CKB2): null, heterozygous diploid, systematic mutation set PMID:14718172
- CNM67 (Cnm67p): null, heterozygous diploid, systematic mutation set PMID:14718172
- CRF1 (Crf1p): null, heterozygous diploid, systematic mutation set PMID:14718172
- CTH1 (putative mRNA-binding protein CTH1): null, heterozygous diploid, systematic mutation set PMID:14718172
- CTT1 (catalase T): null, heterozygous diploid, systematic mutation set PMID:14718172
- DAP2 (dipeptidyl aminopeptidase): null, heterozygous diploid, systematic mutation set PMID:14718172
- DDP1 (polyphosphatase DDP1): null, heterozygous diploid, systematic mutation set PMID:14718172
- DGA1 (diacylglycerol O-acyltransferase): null, heterozygous diploid, systematic mutation set PMID:14718172
- DGK1 (diacylglycerol kinase): null, heterozygous diploid, systematic mutation set PMID:14718172
- DYS1 (deoxyhypusine synthase): null, heterozygous diploid, systematic mutation set PMID:14718172
- GAS5 (1,3-beta-glucanosyltransferase): null, heterozygous diploid, systematic mutation set PMID:14718172
- GPX1 (glutathione peroxidase GPX1): null, heterozygous diploid, systematic mutation set PMID:14718172
- GTT2 (glutathione transferase GTT2): null, heterozygous diploid, systematic mutation set PMID:14718172
- HAS1 (ATP-dependent RNA helicase HAS1): null, heterozygous diploid, systematic mutation set PMID:14718172
- HEM2 (porphobilinogen synthase HEM2): null, heterozygous diploid, systematic mutation set PMID:14718172
- IBD2 (Ibd2p): null, heterozygous diploid, systematic mutation set PMID:14718172
- IOC2 (Ioc2p): null, heterozygous diploid, systematic mutation set PMID:14718172
- JJJ1 (Jjj1p): null, heterozygous diploid, systematic mutation set PMID:14718172
- KTA1 (K62 aerolysin-like protein KTA1): null, heterozygous diploid, systematic mutation set PMID:14718172
- LTV1 (ribosome biogenesis protein LTV1): null, heterozygous diploid, systematic mutation set PMID:14718172
- MAE1 (malate dehydrogenase (oxaloacetate-decarboxylating)): null, heterozygous diploid, systematic mutation set PMID:14718172
- MCM7 (DNA replication licensing factor MCM7): null, heterozygous diploid, systematic mutation set PMID:14718172
- MCP1 (Mcp1p): null, heterozygous diploid, systematic mutation set PMID:14718172
- MDM30 (SCF ubiquitin ligase complex subunit MDM30): null, heterozygous diploid, systematic mutation set PMID:14718172
- MEI4 (Mei4p): null, heterozygous diploid, systematic mutation set PMID:14718172
- MNN1 (alpha-1,3-mannosyltransferase MNN1): null, heterozygous diploid, systematic mutation set PMID:14718172
- MNR2 (putative Mg(2+) transporter MNR2): null, heterozygous diploid, systematic mutation set PMID:14718172
- MRN1 (Mrn1p): null, heterozygous diploid, systematic mutation set PMID:14718172
- MSY1 (tyrosine--tRNA ligase MSY1): null, heterozygous diploid, systematic mutation set PMID:14718172
- NDE1 (NADH-ubiquinone reductase (H(+)-translocating) NDE1): null, heterozygous diploid, systematic mutation set PMID:14718172
- NEL1 (GTPase-activating protein NEL1): null, heterozygous diploid, systematic mutation set PMID:14718172
- NSG2 (Nsg2p): null, heterozygous diploid, systematic mutation set PMID:14718172
- OKP1 (Okp1p): null, heterozygous diploid, systematic mutation set PMID:14718172
- OM14 (Om14p): null, heterozygous diploid, systematic mutation set PMID:14718172
- PAU2 (seripauperin PAU2): null, heterozygous diploid, systematic mutation set PMID:14718172
- PDC6 (indolepyruvate decarboxylase 6): null, heterozygous diploid, systematic mutation set PMID:14718172
- PEX31 (peroxisome biogenesis protein): null, heterozygous diploid, systematic mutation set PMID:14718172
- PFK2 (6-phosphofructokinase subunit beta): null, heterozygous diploid, systematic mutation set PMID:14718172
- PMT7 (putative dolichyl-phosphate-mannose--protein mannosyltransferase): null, heterozygous diploid, systematic mutation set PMID:14718172
- PTI1 (cleavage polyadenylation factor subunit PTI1): null, heterozygous diploid, systematic mutation set PMID:14718172
- PWP1 (rRNA-processing protein PWP1): null, heterozygous diploid, systematic mutation set PMID:14718172
- RAD27 (multifunctional nuclease RAD27): null, heterozygous diploid, systematic mutation set PMID:14718172
- RAD53 (serine/threonine/tyrosine protein kinase RAD53): null, heterozygous diploid, systematic mutation set PMID:14718172
- REF2 (RNA-processing protein REF2): null, heterozygous diploid, systematic mutation set PMID:14718172
- REX2 (Rex2p): null, heterozygous diploid, systematic mutation set PMID:14718172
- RIM101 (alkaline-responsive transcriptional regulator RIM101): null, heterozygous diploid, systematic mutation set PMID:14718172
- RPL37A (60S ribosomal protein eL37 RPL37A): null, heterozygous diploid, systematic mutation set PMID:14718172
- RPN8 (proteasome regulatory particle lid subunit RPN8): null, heterozygous diploid, systematic mutation set PMID:14718172
- RPS22B (40S ribosomal protein uS8 RPS22B): null, heterozygous diploid, systematic mutation set PMID:14718172
- RPS31 (ubiquitin-40S ribosomal protein eS31 RPS31 fusion protein): null, heterozygous diploid, systematic mutation set PMID:14718172
- SAR1 (Arf family GTPase SAR1): null, heterozygous diploid, systematic mutation set PMID:14718172
- SAS3 (histone acetyltransferase): null, heterozygous diploid, systematic mutation set PMID:14718172
- SAS5 (Sas5p): null, heterozygous diploid, systematic mutation set PMID:14718172
- SEC13 (GTPase-activating protein SEC13): null, heterozygous diploid, systematic mutation set PMID:14718172
- SFL1 (Sfl1p): null, heterozygous diploid, systematic mutation set PMID:14718172
- SKG3 (Skg3p): null, heterozygous diploid, systematic mutation set PMID:14718172
- SKP2 (putative SCF ubiquitin ligase complex subunit SKP2): null, heterozygous diploid, systematic mutation set PMID:14718172
- SLY1 (syntaxin-binding protein): null, heterozygous diploid, systematic mutation set PMID:14718172
- SMC5 (DNA repair ATPase SMC5): null, heterozygous diploid, systematic mutation set PMID:14718172
- SPC19 (Spc19p): null, heterozygous diploid, systematic mutation set PMID:14718172
- SPS18 (Sps18p): null, heterozygous diploid, systematic mutation set PMID:14718172
- SSU1 (Ssu1p): null, heterozygous diploid, systematic mutation set PMID:14718172
- THP1 (Thp1p): null, heterozygous diploid, systematic mutation set PMID:14718172
- TRM732 (tRNA methylation protein TRM732): null, heterozygous diploid, systematic mutation set PMID:14718172
- TRR1 (thioredoxin-disulfide reductase TRR1): null, heterozygous diploid, systematic mutation set PMID:14718172
- TRS33 (Trs33p): null, heterozygous diploid, systematic mutation set PMID:14718172
- TYW3 (tRNA methyltransferase TYW3): null, heterozygous diploid, systematic mutation set PMID:14718172
- UBP13 (ubiquitin-specific protease UBP13): null, heterozygous diploid, systematic mutation set PMID:14718172
- VID27 (Vid27p): null, heterozygous diploid, systematic mutation set PMID:14718172
- VPS29 (retromer subunit VPS29): null, heterozygous diploid, systematic mutation set PMID:14718172
- YBR225W (uncharacterized protein): null, heterozygous diploid, systematic mutation set PMID:14718172
- YDR131C (uncharacterized protein): null, heterozygous diploid, systematic mutation set PMID:14718172
- YDR338C (uncharacterized protein): null, heterozygous diploid, systematic mutation set PMID:14718172
- YFL040W (uncharacterized protein): null, heterozygous diploid, systematic mutation set PMID:14718172
- YGR182C: null, heterozygous diploid, systematic mutation set PMID:14718172
- YJL152W: null, heterozygous diploid, systematic mutation set PMID:14718172
- YLL017W (pseudo): null, heterozygous diploid, systematic mutation set PMID:14718172
- YLR076C: null, heterozygous diploid, systematic mutation set PMID:14718172
- YND1 (apyrase): null, heterozygous diploid, systematic mutation set PMID:14718172
- YNL179C: null, heterozygous diploid, systematic mutation set PMID:14718172
- YOL036W (uncharacterized protein): null, heterozygous diploid, systematic mutation set PMID:14718172
- YOL050C: null, heterozygous diploid, systematic mutation set PMID:14718172
- YPT7 (Rab family GTPase YPT7): null, heterozygous diploid, systematic mutation set PMID:14718172
- YSH1 (cleavage polyadenylation factor subunit YSH1): null, heterozygous diploid, systematic mutation set PMID:14718172
